# abnormal seminal vesicle development

Organism: Mus musculus (genes given as human orthologs)
Source: Harmonizome dataset MPO Gene-Phenotype Associations
Set type: phenotype
Association: gene-phenotype associations from phenotyping studies of knockout mice
Measurement: association by various assays depending on phenotype

aberrant or incomplete differentiation of either of the paired sac-like glandular structures situated posterolateral to the urinary bladder in the male and functioning as part of the reproductive system; seminal vesicles develop from the segments of the Wolffian ducts immediately adjacent to the urogenital sinus (Mammalian Phenotype Ontology, MP_0013317)

Genes (8):
CDKN1C FGFR2 GDF7 HOXA10 HOXA13 KISS1 LACTB2 SAFB

Link: http://www.informatics.jax.org/searches/Phat.cgi?id=MP:0013317
